Gene group: Glycerol kinase-like (GK-L)
Species: Drosophila melanogaster
Database: FlyBase gene groups
Identifier: FBgg0000641
Child terms with annotated genes: Glycerol kinase (GK) (2); Pseudo-glycerol kinase (PGK) (3)

Glycerol kinase (GK) (2):
- Gk2 (Glycerol kinase 2)
- Gk1 (Glycerol kinase 1)

Pseudo-glycerol kinase (PGK) (3):
- CG1271 (uncharacterized protein)
- mri (mrityu)
- CG8298 (uncharacterized protein)
